# uterus (part 2 of 2)

Organism: Sus scrofa
Source: TISSUES (Jensen lab), experiments channel; confidence from 1 to 5
Aspect: BrendaTissueOBO
Further genes annotated only to more specific terms: 5141

An organ of the female mammal for containing and usually for nourishing the young during development previous to birth.

Genes annotated directly: confidence 1, Array, continued:
GARRE1, RACGAP1, RUFY2, ESF1, MEIS2, HMGB1, KMT2C, XPO7, LIN7C, PYGO1, JTB, LRRC1, BABAM2, AKAP11, MAP3K12, EPHB2, SLC38A9, CDKN2C, GTF3C5, ARFGEF3, CIZ1, UBR2, EID1, ACSS3, SMAD2,
OFD1, SPAST, CLEC14A, GLIS2, TMTC2, POLH, CLPTM1, ELAC1, INVS, ANKRD13A, BRD7, COL18A1, FBXO3, GSG1L, HECTD1, CCNC, RBMS1, B4GALNT1, WDR31, CCDC93, RHOU, LMO3, REST, RICTOR, NID2,
GRM7, HP1BP3, NGEF, CENPA, ERI2, ATP9B, RAD18, OGFRL1, B4GALNT2, IP6K1, DHX16, HOXD9, CHST10, NBEAL1, AGO2, ANKRD28, MRPL39, PPIG, DHTKD1, CTSO, SETD3, INTS2, PARP8, VHL, SKA2,
AMT, P4HA3, RBM18, CWC22, SCML2, TMLHE, RAPGEF2, CAPRIN2, INPP4A, RAB30, TRMT6, RNF19A, PHF11, KLHDC10, KLHL18, RANBP10, TIPARP, AP1S2, PRR30, NPR1, CCDC50, IRAK3, RAP2C, ITIH5, GYS1,
SPRYD7, SLC10A7, DPP4, SNX29, FBXW5, ICE1, MPHOSPH9, ZNF862, ROR1, TENM3, PTGER3, DPY19L3, NEK1, ATXN7L3, ADAM12, NCK1, EGFL8, MCM3AP, EMSY, COL11A2, CEP192, TMEM181, WWP1, ANKH, BUB1B,
FGF23, ARL1, MYEF2, DMTF1, BROX, NGLY1, HDAC9, SHANK1, ATP10D, NCAPD2, LOC100514009, IPO8, CCRL2, TMEM68, CDH11, ZFHX3, ADSL, STIL, TMTC3, WAPL, EPC1, MARCHF5, ANAPC10, CENPE, RALGDS,
RANGAP1, NSUN7, DCTN1, CCN1, ILKAP, WDR47, LOC100624329, ASPNAT, FBXO11, ALG10, TMEM26, SFMBT2, GRIA3, SOS1, RIOK3, MTREX, RIN3, BTG1, NPHP3, LMAN1, BLOC1S2, PIGT, GPATCH2, FAM117B, CEP68,
PIK3R5, LSM6, SAP30BP, PRIMA1, NXPE3, MAPK4, TEAD3, STRBP, FAM8A1, TGFB2, MIR133B, LHPP, RNF217, TM4SF20, ARMH3, TMOD2, CEP126, CDK14, ASXL2, CLIP3, SYCE2, CCDC170, C1orf210, PDCD4, NPEPL1,
BMS1, WNK1, TBCK, CEBPG, LOC100153468, PPM1B, DNAH10, ZC3H15, MBD5, TMEFF2, AIF1, OSCAR, COL2A1, TRIM44, CLPX, MARK4, CD84, TTLL10, BCLAF3, TRIP11, MBP, ZCCHC24, KBTBD7, CDS1, SLITRK6,
FAM171B, SPG7, INHA, DZIP1, UGGT1, RCBTB1, RETREG1, RMP64, ATP7A, ARHGAP12, TCERG1, SPTAN1, SCAF11, PSME4, CFAP97, MPPE1, EP300, AGAP1, RMI2, C20orf194, ALG6, BECN1, UAP1, SNX3, CDK13,
PSMA3, RAMP2, RUSC2, POPDC3, HOXB3, LOC100624131, RRP9, MAP3K21, ARF5, ZFPM2, GGT7, SH3D19, GRAMD1A, HS1BP3, ATG9A, SPAG9, DDX10, USP6NL, NT5C2, PPP1R10, SARM1, CDH7, KLHDC3, PLEKHM1, AMIGO1,
WRAP73, ZFP36L2, DCHS1, FPGS, CPLANE1, G2E3, ZNF512, DYRK3, CHGA, XIAP, DPP8, DENND6A, C1orf74, ADGB, AKIRIN1, LHB-2, ZBTB43, MSL2, MKKS, CLEC16A, DAAM2, LAMB2, SAP130, YBX1, PLK1,
MTHFD2L, METTL4, TADA3, DCAF17, VEZT, MAPK10, INTS9, AHR, ASAP1, PCYOX1, XK, RAB3GAP1, TMEM263, CEP295, CERS6, C11orf52, IKBIP, MAPKBP1, SETD2, CKAP2, EEF1AKMT3, TGFBRAP1, METTL25, EXOSC6, CIC,
CHD6, GRSF1, CYP2D6, FCF1, RBPMS, AVEN, N4BP1, GNAZ, SENP1, ENO4, CCDC90B, FGD6, PLA2G7, ssc-miR-769-3p, CSNK1G1, VPS8, RBBP5, TXLNG, GIGYF1, GSK3A, NOP53, SLCO3A1, ARID5B, MIR182, GINM1,
SGSM1, CDK10, WWP2, SYNE2, TRAK2, ADO, ARHGAP24, PAFAH1B2, TTC14, MGAM2, MYH1, DELE1, CEP20, UTP23, ZNF827, RPS25, ZNF423, COPS8, CEP350, AKT3, TNFRSF1A, INPP5F, DIAPH3, HOXA2, CTDSP2,
RBM5, THOC6, MIR320, RNGTT, FBRSL1, NIPSNAP3A, USP19, IFT46, ZBTB11, PRIM2, SCAF4, SPRY2, GNL1, COBLL1, MOSPD1, YLPM1, PCCA, FBXO30, PERM1, LOC100153598, CDKN3, STK17B, TMEM184A, DOP1A, AUTS2,
WDR26, TWF1, PPIL4, POT1, HSF4, SYNDIG1, FUCA2, NIPBL, TUBB2B, DESI2, MDM4, DDHD1, STX18, ASAP2, ACVR2A, HAMP, IL17RD, ssc-miR-30a-5p, CNRIP1, OLFML2A, SLC2A10, F1SDC8_PIG, TRADD, ATF7, COPS4,
SYNC, RBSN, SLC9A9, PLEKHA1, HIF1AN, GON4L, ADAMTS13, BTBD9, CLK1, TEX14, DIAPH2, INTS4, SNX13, MIR27A, CHIC1, OGT, GRK5, SIKE1, SNORC, KIF14, CLDN1, CITED1, MFAP3, PDS5B, GHR,
FZD4, RNF224, ARPIN, THBS2, NUDT7, RPAP2, SMNDC1, MAP7D1, CDKN2B, TBC1D19, RAB18, TPCN1, NOTCH4, DKK2, CDKN2A, RBM4B, DENND1B, RANBP3, TRPC6, SACK1A, KIF27, ASIC1, ATP6V1G2, ATAD2, PPP2R2C,
XRCC5, WDR35, TTLL5, RPS6KC1, SNX19, MRPL1, PELI2, B4GALT3, SPG11, EXOC5, ZZZ3, ADGRD1, PREPL, TRERF1, ARHGAP42, SETD5, SNRNP48, CNNM2, YPEL1, RBM15, ZMIZ2, KDM8, CD248, ATXN7L1, LYZL6,
GAB1, DAG1, C8orf37, SBF1, SNAP23, CDAN1, VSIG10, RCAN1, CNOT7, TMX3, GRIN2C, PTBP2, RASSF2, TTC13, PARD3B, MINDY1, SMAD9, PTPN11, UTP3, AURKA, SPART, NT5DC1, GRAMD1C, SERTAD4, CYP7B1,
ACOT9, MRPL19, APH1B, AKTIP, TASOR, MRTFA, RNF114, CYGB, CHD1L, LOC110258642, TTC28, MRAS, MINPP1, GTF2E2, RPL27A, NPAS2, LOC102166678, PHACTR2, ACTR8, FOXN4, CENPC, SYT11, RADIL, ZNF770, MLLT3,
KANSL1, EFR3B, STK36, USP34, PHTF2, ST6GALNAC2, FCHSD2, LOC100737768, CORO2B, GUCY1B1, SOBP, GUCY1A1, CYP4V2, RTL1, SNTB1, IGSF3, SGCA, FAM162B, CLNS1A, CEP89, WWOX, CASP3, LOC102167001, LRRIQ4, CSDC2,
TSEN15, SLC9A8, GAB2, C5orf34, TCEANC, EPG5, COL22A1, NTN1, CDKAL1, DDHD2, SLC35B3, RSPRY1, ELL, RELT, PPP4R2, SNX1, CUL2, BCAT1, BACC1, ROBO2, ADCY9, NIN, ASF1A, BTRC, SGF29,
PPP2R2A, RNF181, SECISBP2L, EXOC7, ASAP3, CDH18, STX2, ERCC8, PTTG1, LOC110257935, TNRC18, MON2, BOC, LRRC45, FAM13C, KIAA1549, SNTB2, UHRF2, POM121C, LONRF3, EAPP, PCDH7, CLCC1, OTUD4, BCL9L,
VGLL4, UMPS, HERC1, ROBO1, SEC22C, MYC, CDKL1, THUMPD3, PARP1, ZYG11B, NSL1, LZTS1, SPOCK2, UBR3, DENND4A, PLPP4, IFRD1, COL4A6, LRRFIP1, CDKN1B, BOD1L1, USO1, USP4, C7orf25, TAX1BP3,
PDGFRL, UGP2, PLEKHF1, RIF1, ABHD14A, LSM1, WDR62, FBXW4, MGMT, PTPN21, NLRP12, GORAB, CRYZL1, PFKFB2, RERG, BUD13, ZBTB41, FICD, KPNA3, KIAA0408, CHD2, GFRA2, EPHA7, CTF1, ZMYM4,
GSPT1, BTAF1, DOCK7, ARHGEF39, GAK, STAM, PIP4P2, ZZEF1, EXT1, IRS1, C1orf131, RHOH, CREB5, GLS, ZFP14, TENT5C, CCNB2, VKORC1L1, GGACT, FSCN1, CNTFR, MED17, NME6, KDM5A, GDF9,
VTA1, ZFP64, ZEB1, LCORL, COQ4, DYNC2H1, FAM120B, SCAND1, PUM3, ATP11C, AGPAT5, POLR3GL, KYAT3, NAV3, MRAP2, ZDHHC9, GATA2, VAMP2, AFG2A, MBTPS2, PHF19, C1QL4, TMEM278, FAM117A, VPS37A,
GPER1, MEMO1, R3HDM1, LRRTM4, ATG13, AGAP2, MAD2L1, DACT2, HOXA5, GLCE, IL17D, ZNF280C, FHIP1B, TANC2, FZD3, CREG1, MEX3A, SPO11, CRACD, LSM14A, PAXBP1, EGLN1, ZBTB47, TRMT10A, RORB,
TNRC6C, AHI1, DYRK1B, TXNRD1, SUCLG2, LINGO1, MFSD8, CD1D, DENND1A, CASP8AP2, DACH1, MIR23B, SORCS2, TBX3, PANK2, ANAPC4, PDE10A, RNLS, GDF11, BAG3, TUBGCP4, CENPF, STIM1, LDLRAP1, FBXO33,
GOLGA3, REXO5, IPO11, FAM135A, GPS2, PELO, TSPAN2, SLC2A12, EDRF1, PRKCE, MAPK14, MYBL1, DYNC1I2, UGGT2, MAN1A1, FGFR1OP2, DAAM1, ZNF507, UBFD1, CFH, KMT2D, SPTLC1, FRY, ACER3, RTCB,
ERCC6L2, WDR12, ACP2, TKT, CFAP65, CPLX1, FLT1, RRM2, CBX5, LOC100513362, LOC100515643, GAP43, PITRM1, ACOX3, MKNK1, EIF3E, CD58, SEM1, AP2B1, MIR1343, DPP7, MED9, MXI1, TMED8, UBQLN4,
FCHO2, FAP, PLA2R1, EXOC6B, WNT2B, ZNF24, GPBP1L1, ARHGEF40, UBE2N, SMG7, NARS2, PTPN9, PLEKHA3, TMEM128, RASAL2, TTPAL, RAB8B, SEC24B, CDC7, RBM48, PXMP4, COL12A1, KDM6A, RBL1, PDE9A,
ZNF462, ZNF511, CITED2, YIPF2, FAM185A, ALG13, AUH, HDGFL3, TSC22D2, METAP2, KLF12, FOLR2, ORC3, GPR155, DIO2, STYX, ADAMTS12, DNM3, GLI1, EXPH5, PRDM4, WRN, MAMDC4, WDR43, TRPM7,
HIP1, COG4, HACE1, TP23, FRMD4B, LRRK2, DLGAP4, SSTR5, LOC100522887, KLHL13, ATAD2B, PTOV1, RUNX3, NEMP2, LRRC49, CDC42BPA, LRPPRC, BACE2, FBXO5, PDCL3, SRSF11, NCALD, IQCE, POPDC2, TATDN1,
ZNF572, NTAN1, EPHB3, RYR2, MIR1224, TMEM191C, IRAK4, MIR342, INTS6L, F1RW79_PIG, CDH13, ELN, AGTR2, TNS1, I3LAX9_PIG, ZC3H7A, CAPN7, TLR2, SLC10A3, CKAP2L, MGAT5, MIGA1, VSIG4, ARID1B, NAA60,
HOXD8, SLC60A1, RPE, PHLPP1, BRD10, HDAC7, SAMD4B, GPBP1, MAP2K4, COPG2, PIAS3, TEK, BSCL2, FAM76A, ASPA, DIPK2A, RPP30, GNL2, PLEKHM3, TLE4, TFB1M, EBF3, ZNF148, UBE2C, EIF2B5,
CCDC66, CCNA1, GMCL1, DENND4C, IL17F, METTL3, UTP25, LRWD1, WBP1, SMO, MATN2, TRIM24, PPP1R12C, POLD2, PABPC1L, EPC2, RIMKLB, VWA5B2, RBM14, LPIN3, ABL1, CACNG8, ATOSA, PPM1F, RPS23,
RABGAP1L, CSRNP3, USPL1, LOC100524855, TIMP1, TRIAP1, GAS2L3, PAN3, LRRC8A, MRPL46, MIR210, NPR2, USP12, KLF3, CCPG1, ADAM22, SPATA17, OR13G1, CCNG2, PKP4, KIF3C, ARHGEF25, LOC100154182, A0A287B5Q2_PIG, ARMC1,
METTL6, ZBTB7A, MIR181A-1, TP53BP1, ITGA2, TMEM63B, HMG20A, EDEM3, TAOK2, CRAMP1, LHFPL4, AHCYL2, LOC100514909, DMXL2, TDP2, ACADSB, SEC61A1, ZMPSTE24, APAF1, A0A287AX26_PIG, STK24, ADAMTS6, WHR1, CENPM, RNF103,
LOC100524431, UFSP2, RBM24, NR1D2, NOL11, ASB6, SLC25A26, TMEM106B, MST1R, RBM26, TIA1, PNRC1, SMC1A, KCNQ5, GPR137B, ZFYVE9, PEMT, BLTP1, GTF2A1, DCTN2, DHX35, EHBP1, C17H20orf96, PABIR2, RNF141,
LOX, MTARC2, DECR2, EDC3, WSCD1, TANC1, ZCCHC4, PCNX1, SGMS1, ROCK2, LOC100522569, PTPRK, TAB3, CDC5L, MAPRE2, NPRL3, ARHGAP6, SMC4, NABP1, USP37, EPHA5, POLR1E, KIF20B, SLC41A1, NES,
MRPL22, SRCAP, PEAK1, SYF2, GEMIN5, CCDC71L, CHM, TSLIG3A, CACNA1G, DUSP11, CRYBB3, INTS3, RCOR3, OSBPL10, MED23, SSBP1, TGFBR3, TULP4, DPP6, RHPN2, NXF1, BBC3, SBNO2, ICMT, SUPT3H,
WDR55, COQ10B, C12H17orf75, VIRMA, VGLL3, C12orf4, LOC100623255, H2AC12, ST7, NUP205, TBC1D8B, ABCA9, GUCD1, ACIN1, PDK1, KITLG, CACNA1D, FAM13A, EFCAB7, WDFY3, F1S0K0_PIG, TSPAN13, TIPRL, HINT1, CCDC82,
ALMS1, TRIM33, TNRC6B, TRMT112, SMARCA1, ZMYND8, EFL1, TIMCC, ANKRD27, HIVEP2, CAMK2D, CNOT3, LTBP2, KIF15, SPAG5, EFR3A, REPS2, TMEM127, LOC100624149, RIC3, ADAMTSL3, CENPI, AEBP1, TMC7, DICER1,
RBPJ, N4BP2, SEC23IP, SSTR1, VSTM4, CNOT4, PPP1R15A, FAR1, AGL, TMEM135, NXT2, TMEM41B, ODF2L, LUC7L, BET1, SYNGAP1, MYSM1, ANKRD40, VLDLR, AFTPH, FAM234B, MGP, PMPCB, PDE1A, MYO5A,
IREB2, ELF4, FREM2, LOC110259162, MRPS6, NAALADL2, A0A5G2QED1_PIG, ZDHHC17, MASTL, CALCOCO1, TMEM44, REPS1, GALNT16, PHIP, LOC100622590, SPOP, AIG1, RGS10, THOC1, GLCCI1, DST, EPB41, GREM1, IQSEC1, RPL21,
ARHGEF26, LOC102159861, PLEKHS1, SRSF4, NUTF2, IGFBP4, PTCH1, KCTD9, SMCP, I3L9Z6_PIG, APOA4, TLK1, AFF2, DECR1, SLC38A12, CNTLN, NTAQ1, MAP2, HERC2, CREBBP, MTPAP, ZNRF3, IKZF5, PLD2, NIPAL4,
ZFAND2B, C5orf24, SLC16A10, FRMD4A, CDC25B, ANKRD12, PLEKHH2, ZDHHC2, PRIM1, IFT88, RWDD2A, CHUK, LMF2, RBAK, TFPT, RSF1, VPS13A, MPDZ, ZNF385D, RFC1, ZC3H13, TAB1, SYNJ2, ADAMTS15, LOC641352,
SCML1, MIR107, NRSN2, ZNF281, SUDS3, POLR3A, KATNA1, NUDT21, THSD7A, PRKAB2, CNTF, RIC1, ABHD6, NPPC, THNSL2, BASP1, ATP2A3, ZNF606, ANKRD34C, PIGA, RNF125, PJA1, WDR86, GPX8, TMEM175,
NOVA1, CELF2, POLR2B, HEATR5B, ARFIP1, CAPN15, LOC106504189, RFX1, PRPH, LRRC57, ZRANB2, PRKAR2B, ND6, BMP4, UBE4B, RCN2, DEPDC5, TRIM23, MOB1B, IL17RA, DDX42, SOSTDC1, FUCA1, CHST2, LOC110257159,
MIR503, DHX37, TRIM65, INPPL1, ABI1, MFAP2, SESN1, FGFR1, FAM53B, FOXRED2, PIP4K2B, KATNAL1, DCAF12, PLIN1, TRIT1, RAP1GAP2, GLB1L, STAG2, TOP2B, RFX3, PIP5KL1, LTA, PHC1, LRIG2, PLEKHA5,
SEPTIN9, SPOPL, ABHD3, LOC102162486, TCF21, CEP85, SPATA18, MTMR11, LYST, ZNF329, MADCAM1, MMP16, FGF2, USP21, DCT, ZNF384, POC1B, TRDMT1, AP5Z1, ANGPTL2, RNASEH2B, LOC100156664, NCAPH, LOC100513346, WDCP,
KDM5B, TUBB4A, FMR1, PEX6, ICE2, CDK5RAP2, STARD3, GLMN, ABCC10, NELFB, SLC2A4, WDR75, DNAJC14, NHSL2, SYT12, ZNF518B, POGK, RASIP1, FUNDC2, TENT5A, SYPL1, MIR935, STMN2, USP40, ORC4,
TIMM21, CUL7, ANXA4, RNF13, IFT57, ZNF318, SLC22A3, GTPBP1, MAGI2, TM4SF1, IFT52, CD83, LOC100513889, NEGR1, TRAF1, IGSF1, TNFRSF18, ATE1, SESTD1, ANKRD44

Genes annotated directly: confidence 2, Array (529):
A0A286ZUD7_PIG, A0A287B6B5_PIG, A0A5G2QBT0_PIG, A2M, ABCC9, ABCE1, ABI3BP, ABLIM1, ACOX1, ACTG1, ACTR10, ACTR1A, ACVR1, ACY1, ADAMTS9, ADGRL2, AFF4, AGPAT1, AGPS, AIDA, AKAP13, ALCAM, ALG11, ALS2, AMOTL1,
ANAPC1, ANKIB1, ANKRD17, ANKRD9, ANLN, ANO6, ANTXR1, AP1G1, AR, ARCN1, ARID1A, ARID2, ARL6IP1, ARNT, ASH1L, ATAT1, ATF6, ATF6B, ATF7IP, ATG4A, ATN1, ATP11B, ATP2B1, ATP2B4, ATP5MC2,
ATP5PB, ATP8, ATRX, ATXN1, ATXN2, ATXN3, B2M, BAZ1B, BAZ2B, BCL7C, BCLAF1, BGN, BIRC6, BMPR2, BNC2, BNIP3L, BRAF, BRD2, BUB3, BZW1, C5orf51, CACUL1, CALM1, CAP2, CBFA2T2,
CBX3, CCAR1, CCDC25, CCDC60, CCNB1, CCNG1, CCNI, CCSER2, CCT2, CD109, CD164, CD47, CD55, CDC27, CDC42, CDC42EP3, CDK19, CDKL5, CEBPZ, CFLAR, CILK1, CLDN10, CLIC4, CLMP, CLOCK,
CNGB1, CNIH4, CNOT1, CNTN4, COL14A1, COL5A1, COL5A2, COL6A2, CORO1C, COX7A2L, CPED1, CPNE1, CPSF6, CREB3L2, CSDE1, CSNK2A2, CTNNB1, CTSC, CUL3, CXCL12, CYBRD1, CYLD, DAB2, DCAF7, DCN,
DCP1A, DCTN4, DDR2, DDX17, DDX6, DEGS1, DIMT1, DIP2C, DNAJC10, DPY30, DROSHA, DYNC1LI2, DYNLL1, DYRK1A, ECHDC1, ECPAS, EDNRA, EDNRB, EGFR, EIF2A, EIF3L, EIF4E, EIF4E3, EIF4EBP2, EIF4G3,
EIF5, EMP2, EMP3, ENPP1, EPHA4, ERC1, ERP44, ESD, EWSR1, EXOC1, EXOC2, EXOSC7, FAF1, FAT3, FBXL20, FBXL5, FBXO32, FHIP2A, FKBP10, FLRT3, FMOD, FNBP1, FOXN3, FOXO1, FOXO3,
FRMD6, FRS2, FRYL, FRZB, FTL, FXR1, FYCO1, GET4, GLG1, GNAI3, GOLPH3L, GOSR1, GPAT4, GPCPD1, GSC2, GSTA4, GTF2I, H2AZ1, HACD2, HMBOX1, HMGN4, HNRNPA2B1, HNRNPDL, HNRNPK, HOOK3,
HOXA10, HOXD10, HSPB6, HSPD1, HSPG2, HUWE1, I3LBH4_PIG, IDS, IFIT5, IGBP1, IGFBP5, IL6ST, INO80D, IQGAP1, IRAG1, ITGA1, JAZF1, JCAD, JMJD1C, JOSD1, KARS1, KAT6B, KCMF1, KCNJ8, KIDINS220,
KIF2A, KIFBP, KIT, KLF6, KLHL24, KLHL28, KMT2A, KMT2E, LAMA2-2, LAMA4, LAMB1, LAMC1, LARP1, LCLAT1, LDB2, LGALS1, LIMA1, LMO4-2, LOC100127131, LOC100515554, LOC100739719, LOC102164863, LOC102165761, LRP6, LRRC28,
LTA4H, LTBP1, LUZP1, MAB21L3, MACF1, MAGED1, MAOA, MAP1B, MAP4K3, MAPK1, MBNL1, MDH1, MED13, MED13L, MED6, MEF2A, MEF2D, MEX3C, MGA, MGLL, MIR328, MKLN1, MLLT10, MMADHC, MORF4L1,
MRPS26, MSN, MTDH, MYH11, NACA, NAV1, NBR1, NCAM1, NCKAP1, NCOA1, NCOA3, NCOA6, ND3, ND4L, NEO1, NF1, NFE2L2, NFIB, NIBAN1, NICN1, NKTR, NOTCH2, NR2C2, NR2F2, NRAS,
NRM, NSD3, NUFIP2, ODF2, OGA, OGN, OSR2, OXA1L, OXSR1, P4HA1, PABPC1, PABPN1, PAK2, PARVA, PBX1, PCBP2, PCDH9, PCK1, PCLAF, PDE4D, PDE5A, PDHA1, PGAP1, PHF20L1, PHKA2,
PIAS1, PIGU, PIK3R1, PKN2, PLCB4, PLD3, PLEKHA8, PLOD2, PLS3, PNISR, PNRC2, POPDC1, POU2F1, PPA1, PPIA, PPP1CC, PPP1R12A, PPP2CB, PPP3CB, PPT2, PRDM2, PRELP, PRKAR1A, PRKAR2A, PRKCI,
PRLR, PRP4K, PRRC2A, PRRC2C, PRRT1, PRRX1, PRRX2, PRTFDC1, PRUNE2, PSMD10, PTAR1, PTBP3, PTP4A1, PTPN13, PTPN14, PTPRS, PUM1, QKI, RAB11FIP2, RAB14, RAB23, RAB2A, RACK1, RAD23B, RALGAPA1,
RALY, RANBP1, RB1CC1, RBM39, RBMS2, RC3H1, RCC2, REEP3, REV3L, RFX7, RHBDD2, RHOJ, RMND5A, RNF149, RNF38, RPL19, RPL24, RPL6, RPS18, RPS27, RRBP1, RSPO3, RTN3, RUBCN, RXFP2,
RYK, S100A11, SCARB2, SCD5, SEC23A, SEL1L, SELENOP, SEMA3C, SEPTIN7, SERINC1, SESN3, SETBP1, SF3B1, SFRP1, SFRP2, SGCD, SGCE, SH3BGRL, SH3BGRL2, SH3PXD2B, SLA-DQA, SLAIN2, SLC2A3, SLC30A9, SLC4A4,
SLIT2, SLK, SMAD4, SMARCA2, SMARCA5, SMC3, SMIM11, SMTN, SNAI2, SORBS2, SORCS1, SORT1, SOS2, SP1, SPRED1, SRF, SRI, SRPX, SRRM2, SRSF2, SRSF3, ssc-miR-150, ssc-miR-181d-5p, ssc-miR-202-5p, ST3GAL3,
STAU2, STRN, STT3B, STX17, SUCO, SUPT20H, SYNE1, SYNPO2, TAB2, TACC1, TAF1, TAF2, TAF9B, TAOK1, TCF4, TCF7L2, TEAD1, TET1, TET2, TFG, THBS1, THOC2, THRA, THRAP3, THSD4,
THY1, TIAL1, TIMP3, TJP1, TMEM131, TMEM45A, TMX4, TNKS, TNRC6A, TOP2A, TOX3, TP53INP1, TPR, TPST1, TPX2, TRAPPC6B, TRRAP, TSC22D1, TSC22D3, TTC7B, TUT4, TXNDC15, UBA3, UBAP2L, UBE2J1,
UBE4A, UBN2, UQCRC2, USP24, USP25, USP9X, UTRN, VAMP7, VCAN, VPS26A, WAC, WDR82, WIPF1, WSB1, WWTR1, YBX3, YPEL5, YWHAZ, ZAR1, ZBTB17, ZBTB20, ZBTB44, ZC3HAV1, ZDHHC6, ZFP36L1,
ZMIZ1, ZNF644, ZNF652, ZNF664

Genes annotated directly: confidence 3, Array (33):
- HNRNPA1 (heterogeneous nuclear ribonucleoprotein A1)
- NUCKS1 (nuclear casein kinase and cyclin dependent kinase substrate 1)
- ND4 (NADH dehydrogenase subunit 4)
- APP (amyloid beta precursor protein)
- EEF1A1 (eukaryotic translation elongation factor 1 alpha 1)
- ND5 (NADH dehydrogenase subunit 5)
- DDX39B (DExD-box helicase 39B)
- NFAT5 (nuclear factor of activated T cells 5)
- SON (SON DNA and RNA binding protein)
- NUDT3 (nudix hydrolase 3)
- CAV1 (caveolin 1)
- ITM2B (integral membrane protein 2B)
- ND2 (NADH dehydrogenase subunit 2)
- MUC13 (mucin 13, cell surface associated)
- RBMX (RNA binding motif protein X-linked)
- COX1 (cytochrome c oxidase subunit I)
- TUBA4A (tubulin alpha 4a)
- FN1 (fibronectin 1)
- COL6A1 (collagen type VI alpha 1 chain)
- LAMP2 (lysosomal associated membrane protein 2)
- SPARC (secreted protein acidic and cysteine rich)
- FHL1 (four and a half LIM domains 1)
- VIM (vimentin)
- LUM (lumican)
- COX2 (cytochrome c oxidase subunit II)
- EIF4H (eukaryotic translation initiation factor 4H)
- JAK1 (Janus kinase 1)
- RPS4X (ribosomal protein S4 X-linked)
- ND1 (NADH dehydrogenase subunit 1)
- SPARCL1 (SPARC like 1)
- COX3 (cytochrome c oxidase subunit III)
- CYTB (cytochrome b)
- IGF2 (insulin like growth factor 2)

Identifier: BTO:0001424
Parent terms: is a internal female genital organ
Child terms with annotated genes: uterine cervix (8908)
